Organism: Candida albicans SC5314
Source: Gene Ontology annotations
Aspect: molecular function
Evidence codes: IEA electronic annotation

Genes annotated directly (1):
- INP52: enables, IEA

GO term: inositol-2,4,5,6-tetrakisphosphate 5-phosphatase activity
Catalysis of the reaction: 1D-myo-inositol 2,4,5,6-tetrakisphosphate + H2O = 1D-myo-inositol 2,4,6-trisphosphate + phosphate.
Identifier: GO:1990650
Parent terms: is a inositol tetrakisphosphate phosphatase activity
